# Abnormal Cholesterol Homeostasis (MP:0005278)

Organism: Mus musculus
Source: Enrichr library KOMP2 Mouse Phenotypes 2022
Set type: genes associated with a phenotype
Resource: https://www.mousephenotype.org/

Genes (48):
Abcd3, Abcg8, Acy3, Aifm3, Aire, Alg1, Alg9, Ano6, Ap4e1, Arhgap20, Atp11c, Bok, Capn10, Carmil2, Casq1, Cldnd2, Dnase1l2, Dock9, Dusp7, Ensa, Fmnl2, Gnb2, Gpcpd1, Hdac7, Hgsnat,
Cpd, Igfals, Il2ra, Insig1, Itm2c, Mamld1, Map3k8, Pdpr, Pik3ap1, Polr3d, Pttg1, Rab36, Rnf180, Rrbp1, Sack1h, Semg1, Syndig1l, Taf2, Tctn3, Tmem132b, Vcpkmt, Vkorc1l1, Vsig4
